Organism: Homo sapiens
Source: Harmonizome dataset TISSUES Text-mining Tissue Protein Expression Evidence Scores
Set type: tissue
Association: protein-tissue associations from automated text-mining of biomedical literature
Measurement: association by text-mining

Genes (547):
KRT3, KRT12, RNGTT, TJP1, FN1, COL8A2, VSX1, ABCG2, SLC4A11, ALDH3A1, PAX6, TENT5D, GJA1, TGFBI, FGF2, FGF7, KERA, MUC16, OCLN, LACRT, MMP9, FGF1, TGFB1, IVL, DNAH8,
CDH2, TGFB2, NID1, KRT4, OGFR, LUM, SLC4A4, TACSTD2, ARHGEF1, COL7A1, IL1A, SMAD5-AS1, MUC5B, AQP5, CDH1, MUC4, MMP2, VCL, EGFR, PLK3, IL1B, TMSB4X, ANXA5, AKR1B1, TAC1,
CTSV, CYP4B1, CHST6, ITGB1, MMP1, MAMDC2, KRT15, HBEGF, PXN, MIR184, TNC, VDAC3, CASP3, TLR2, JUN, IGF1, TLR4, MUC1, AGBL1, SCP2D1, IL6, NGF, TNF, KRT14, IPO13,
E2F2, DSP, PNN, GLB1, ENO1, COL8A1, TLR5, FOXC1, TSPO, GJB5, CAMP, PITX2, CLCN3, ITGB4, PRIMPOL, MATN2, DNTT, CAT, DEFB4A, ITGA9, RCE1, AQP1, CD44, ZEB1, CDKN1B,
ALB, PLG, SEBOX, FTH1, KRT1, ELAVL3, ICAM1, BCL7C, TLR3, LY96, AKT1, MMP10, CTCF, ATP1A4, MMP3, FTL, INS, NES, LAMA3, UST, THBS1, SPRR4, NID2, LOXHD1, LRIG1,
KLF6, PLAU, POPDC1, PCNA, CDKN1C, FOXE3, AQP3, CLDN1, CDKN2A, SOD2, LOX, LAMB2, SMAD2, MYD88, SMAD7, CYYR1, SFN, CXCL8, TM9SF1, TF, SLC5A6, DCN, KRT19, S100A4, CRYGS,
PDGFB, TJP2, ATP1A1, MATN4, CDK4, ATG101, TMEM74, VEGFA, EFS, SEMA3A, PTCH1, PLAT, WNT7A, FZD7, TRPV1, FBN1, ZMYM5, ITGA6, TIMP1, CLCN6, COL18A1, KCNC3, CRYAA, ARHGEF19, SPRR1B,
CD4, CA2, TP53, DECR1, TLR9, DPT, CLDN7, MET, FLT1, CAPN14, CFTR, EREG, KRT8, CDK13, TKT, PLCG1, LTF, LIMD2, CTSF, SLC16A3, CCL20, FYCO1, ITGAM, PGLYRP2, P2RY2,
SPRR1A, COL1A2, SFTPD, TCF4, ACTB, ALDH1A1, HCK, LGALS7B, TACR1, ALS2CL, CD55, TGFB3, PNISR, WSB2, GSN, HMGN1, ANXA8, MYLK3, CDC42, ACTG1, AK2, SLC37A2, KLF16, NFKBIA, KRT13,
DUSP6, B4GALT4, IFITM2, TGM1, UPK1B, MIF, ZMIZ2, RPE65, CLDN10, KLF4, TRPM8, FLG, FBLN2, FOXJ3, BMI1, DSG3, MMP14, B3GNT7, ITGB8, RNASE7, NOTCH1, GJB2, KLHL20, CRYBB1, CNTF,
SPG7, FGFR2, IL1RN, SLC16A4, TFRC, BNC1, HBA2, OVOL2, APLP2, SLC2A1, GPC4, TNFRSF1A, FOS, ITGA3, BCL2, CIB1, CLDN2, TRPC4, PLA2G5, KEAP1, NARF, TBK1, RDH16, HPSE, DPP7,
MPHOSPH9, EYS, LGALS3, VDAC2, CDH5, BSG, CRYAB, NTN4, SERPINH1, MMP8, EDN1, HBA1, PNMA2, TRDMT1, IGFBP5, HMGN3, NR3C1, SLC25A16, PILRA, MAPK8, MCTS1, CXCL10, OLFM3, P4HB, FASLG,
HSPG2, ALPG, MAPK9, ALPL, CXCL1, ALPP, ADSL, COL4A1, MAPK14, SOX2, AZU1, DSTN, CYP4F8, MGARP, CCL2, GPSM2, MFGE8, EIF2AK3, ANXA2, MIP, IRF3, CASP8, CCND1, LGALS7, VIP,
DYNLT4, TGM2, TLR1, HAS3, SLC16A7, FGFR1, SERPINF1, SECTM1, NANOG, PTPN1, KRT7, COL4A3, GJA8, SRCIN1, ATP2B3, EFNA1, FOXC2, CD46, PTPRG, CRTAC1, ATP2B1, CLCN4, MARVELD3, SMAD4, BLTP1,
LORICRIN, MAD2L2, CRYBB2, HEY2, CASP9, CD34, STAT3, KLF12, LDHB, ALOX12, ADCY10, SLC7A3, MPZL1, GUSB, HLA-E, VCAM1, FZD5, LCN1, AFM, COL14A1, SRSF4, ARHGEF11, SDC2, COL11A1, HIF3A,
SPRY2, CXCL2, KCTD5, HLA-C, ITGB6, EPHA1, HLA-G, ITGAL, RAC3, RPLP2, IL1R1, TNFAIP6, EDNRA, PEAR1, CTNNB1, RAC1, SDC1, TLR10, GZMM, F11R, KCNC4, TERT, CALM3, CALM2, ST3GAL1,
CDKN1A, CALM1, NOD2, MDH1, SIX3, AREG, SRRM2, ACP3, SPRY1, GSR, ITGB7, TIMP3, CD59, SEMA7A, RNF123, NGFR, ALOX15, CLEC7A, SLC12A1, ITGB2, CTSA, TLR7, GPX1, DEFB1, ABCB1,
PARP1, NPS, CYP20A1, ABO, OLFML3, IDO1, H2AX, UNC5D, PBK, CALCA, LEF1, MMP7, ZNF699, CADM4, TSLP, KDR, CUL3, TRPV3, HGF, NOL9, GPX5, GDNF, CCL11, SEPTIN8, EFNA5,
MT1B, MIR31, EPHB4, SIX5, CA4, TIMP2, INPPL1, CD79A, SLC4A5, CLU, POU3F1, SPRR2A, WNT6, NOD1, PSIP1, ADAM17, KNG1, CDK11A, C3orf18, CXCL5, CCL5, CTSL, TGFBR1, SDHC, FCGBP,
HELZ, ENO2, GPR18, AQP4, WIPI1, DHRS4, PTGS2, IFNA2, IRAG1, SLC7A2, ROCK1, GPX4, EMP3, ARID5B, KCNJ2, PGLYRP1, COL12A1, AQP12A, NECTIN1, MDH2, NLRC5, PPIG, GLI3, TP63, RSPO1,
EPHA2, LGR5, KLF13, MGST2, LPAR3, NLRP10, ESRP1, TRPV4, CXCL6, PHKA2, SRC, ACP2, CDK5, SP1, ZC3HC1, SMAD3, CCDC27, KLF3, NLRP7, SIGLEC10, IL33, HMOX1, HEYL, ROCK2, SLC23A2,
P2RY6, SRRM1, DRAM1, KLF8, KLF7, COL13A1, NLRX1, CLDN14, LRAT, FUT3, PRG1, IER3, PPT2, IGF1R, DAAM1, SLC16A8, PGLYRP3, POMP, TOB1, CERT1, LDLRAD4, FGF13

Set: corneal epithelium
Posterior epithelium of cornea: the mesothelial layer covering the posterior surface of the posterior limiting lamina of the cornea; it was once believed to extend to the anterior surface of the stroma of the iris. (BRENDA Tissue and Enzyme Source Ontology, BTO_0000287)
